Organism: Mus musculus
Source: Mouse Genome Informatics, Mammalian Phenotype annotations of single-gene genotypes

Genes whose perturbation gives this phenotype (7):
- Myo18b (myosin XVIIIb): Myo18b<tm1Jyo>/Myo18b<tm1Jyo> PMID:18761673
- Th (tyrosine hydroxylase): Th<tm1Rpa>/Th<tm1Rpa> PMID:7715703; Th<tm2Rpa>/Th<tm2Rpa> PMID:7715703
- Casz1 (castor zinc finger 1): Casz1<Gt(CJ0565)Wtsi>/Casz1<Gt(CJ0565)Wtsi> PMID:25190801
- Parva (parvin, alpha): Parva<tm1Ref>/Parva<tm1Ref> PMID:19798050
- Slc8a1 (solute carrier family 8 (sodium/calcium exchanger), member 1): Slc8a1<tm1Sjc>/Slc8a1<tm1Sjc> PMID:11344090; Slc8a1<tm1Yin>/Slc8a1<tm1Yin> PMID:12781968
- Daam1 (dishevelled associated activator of morphogenesis 1): Daam1<Gt(RRT390)Byg>/Daam1<Gt(RRT390)Byg> PMID:21177343
- Myh10 (myosin, heavy polypeptide 10, non-muscle): Myh10<tm2Rsad>/Myh10<tm2Rsad> PMID:9356462

Phenotype: fetal cardiomyocyte disarray
disorganization or loss of the normal orientation and/or alignment of the fetal and neonatal heart cells that undergo proliferation and are not yet terminally differentiated into binucleate or multinucleate cardiac myocytes
Identifier: MP:0031613
Synonyms: foetal cardiomyocyte disarray
Parent terms: is a abnormal fetal cardiomyocyte morphology
